Organism: Gallus gallus
Source: Gene Ontology annotations
Aspect: biological process
Evidence codes: IEA electronic annotation

Genes annotated directly (1):
- A0A8V1A9M9: involved in, IEA

Further genes annotated to more specific terms (1):
- DPF2 (double PHD fingers 2)

GO term: regulation of myeloid progenitor cell differentiation
Any process that modulates the frequency, rate or extent of myeloid progenitor cell differentiation.
Identifier: GO:1905453
Parent terms: is a regulation of hematopoietic progenitor cell differentiation
Regulates: regulates myeloid progenitor cell differentiation
Child terms with annotated genes: negative regulation of myeloid progenitor cell differentiation (1)
